Organism: Sus scrofa
Source: Gene Ontology annotations
Aspect: molecular function
Evidence codes: IBA biological aspect of ancestor; IEA electronic annotation

Genes annotated directly (2):
- DHX38: enables, IBA
- DHX40: enables, IBA

Genes annotated directly: enables, IEA (4):
- YTHDC2 (YTH N6-methyladenosine RNA binding protein C2)
- DHX9
- AQR (aquarius intron-binding spliceosomal factor)
- SUPV3L1

GO term: 3'-5' RNA helicase activity
Unwinding of an RNA helix in the 3' to 5' direction, driven by ATP hydrolysis.
Identifier: GO:0034458
Synonyms: 3' to 5' RNA helicase activity; ATP-dependent 3' to 5' RNA helicase activity; ATP-dependent 3'-5' RNA helicase activity
Parent terms: is a RNA helicase activity
